Regulator: Bach2 (BTB and CNC homology, basic leucine zipper transcription factor 2)
Species: Mus musculus
Database: RegNetwork

Targets (569):
1700003E16Rik, 1700003M07Rik, 1700066B17Rik, 1810018F18Rik, 1810019D21Rik, 2610035F20Rik, 2610528J11Rik, 4732471J01Rik, 4930447K03Rik, 4930579G18Rik, 4932413F04Rik, 4933416M07Rik, 4933432I03Rik, 4933433G15Rik, 5730405O15Rik, 6430548M08Rik, 9130024F11Rik, 9130209A04Rik, 9530036O11Rik, A330041J22Rik, A330093E20Rik, A630095N17Rik, Abcb8, Abcf3, Acadvl,
Adcy4, Adgrf2, Adgrf4, Adissp, Adprs, Adra1a, Akt3, Aldoa, Alox5, Anapc2, Anxa10, Anxa3, Apbb2, Apoc3, Arsg, Asah2, Asprv1, Astl, Atf4, Atg9b, Atl1, Atoh8, Atosb, Atp1b1, AU023871,
Bach1, BC028528, Bcap31, Bcar1, Bend6, Bicdl1, Bmpr1b, Boc, Brd4, C2cd2, Cab39, Camk4, Camkk1, Camkv, Capns1, Capzb, Catsper4, Ccdc162, Cd151, Cdip1, Chodl, Chst4, Chst8, Ciao1, Cimip3,
Cirbp, Ckmt1, Clca2, Clcf1, Cldn22, Cldn24, Cldn6, Clic1, Clu, Cmas, Cnksr2, Coa8, Col7a1, Coq10b, Coq8b, Cpa6, Crbn, Crk, Csf2, Csrnp1, Ctps2, Cul1, Cxcl14, Cxcr6, D630013N20Rik,
D730001G18Rik, Dclre1b, Ddx17, Ddx3x, Ddx3y, Ddx56, Deaf1, Dema1, Dhrs1, Dnajb5, Dock9, Dusp13, Dusp22, Dynlt4, Dysf, E2f6, Eda, Eef1a1, Eif4a1, Elf4, Eml3, Eno3, Epb41, Epb41l1, Eps8l3,
Ercc1, Esr2, Etnk2, Exoc3l, F2rl2, F3, Fam133b, Fam180a, Fasl, Fastk, Fbxw7, Fdxacb1, Flnc, Fos, Foxo6, Gabarapl1, Garin2, Gast, Gatb, Gba2, Gdnf, Ggn, Ghitm, Gigyf2, Gkn1,
Gm10789, Gm13032, Gm13363, Gm14137, Gm19619, Gm4791, Gm9767, Gmfg, Gnat2, Grhl3, Grik5, Grip1, Gse1, Gsn, Gtf2a1, Gtf2h3, H2-DMa, Hap1, Has2os, Heph, Hic1, Hmox1, Hook2, Hpcal4, Hs3st2,
Hs3st3b1, Ica1, Ift43, Igf1r, Il11, Il1rn, Il7r, Ing5, Irf6, Isg20, Itga7, Kcnh3, Kcnmb2, Kcnv1, Klf4, Klhl30, Kremen1, Krt33a, Krt33b, Krt34, Krtap15-1, Lamc2, Ldb3, Limch1, Lmna,
Lpcat3, Lrp1, Lrrc49, Lrrc74b, Lrrc8b, Lsr, Ltbp2, Lysmd2, Mafg, Mamdc2, Map1lc3b, Map2k3os, Map3k14, Map7d1, Mapre2, Marchf6, Mdc1, Mir100hg, Mir105, Mir134, Mir154, Mir1906-1, Mir1932, Mir1951, Mir195b,
Mir1961, Mir200a, Mir200b, Mir2137, Mir297a-2, Mir3081, Mir3470b, Mir3475, Mir382, Mir3966, Mir453, Mir485, Mir496a, Mir5114, Mir5124a, Mir5131, Mir5133, Mir6357, Mir6362, Mir6402, Mir6405, Mir6414, Mir668, Mir669i, Mir688,
Mir767, Mirg, Mlh1, Mme, Mmp10, Mmp7, mmu-let-7i-3p, mmu-let-7i-5p, mmu-miR-100-3p, mmu-miR-100-5p, mmu-miR-1188-3p, mmu-miR-1188-5p, mmu-miR-1199-3p, mmu-miR-1199-5p, mmu-miR-125b-1-3p, mmu-miR-125b-2-3p, mmu-miR-125b-5p, mmu-miR-1298-3p, mmu-miR-1298-5p, mmu-miR-133b-3p, mmu-miR-133b-5p, mmu-miR-134-3p, mmu-miR-134-5p, mmu-miR-154-3p, mmu-miR-154-5p,
mmu-miR-155-3p, mmu-miR-155-5p, mmu-miR-187-3p, mmu-miR-187-5p, mmu-miR-190a-3p, mmu-miR-190a-5p, mmu-miR-1929-3p, mmu-miR-1929-5p, mmu-miR-1930-3p, mmu-miR-1930-5p, mmu-miR-1935, mmu-miR-196a-1-3p, mmu-miR-196a-5p, mmu-miR-200b-3p, mmu-miR-200b-5p, mmu-miR-206-3p, mmu-miR-206-5p, mmu-miR-208a-3p, mmu-miR-208a-5p, mmu-miR-216a-3p, mmu-miR-216a-5p, mmu-miR-23b-3p, mmu-miR-23b-5p, mmu-miR-26a-2-3p, mmu-miR-26a-5p,
mmu-miR-27b-3p, mmu-miR-27b-5p, mmu-miR-297a-3p, mmu-miR-297a-5p, mmu-miR-3058-3p, mmu-miR-3058-5p, mmu-miR-3064-3p, mmu-miR-3064-5p, mmu-miR-3074-1-3p, mmu-miR-3074-5p, mmu-miR-3075-3p, mmu-miR-3075-5p, mmu-miR-3081-3p, mmu-miR-3081-5p, mmu-miR-3083-3p, mmu-miR-3083-5p, mmu-miR-3084-3p, mmu-miR-3084-5p, mmu-miR-3095-3p, mmu-miR-3095-5p, mmu-miR-3096a-3p, mmu-miR-3096a-5p, mmu-miR-3097-3p, mmu-miR-3097-5p, mmu-miR-30b-3p,
mmu-miR-30b-5p, mmu-miR-30c-2-3p, mmu-miR-30c-5p, mmu-miR-30d-3p, mmu-miR-30d-5p, mmu-miR-3105-3p, mmu-miR-3105-5p, mmu-miR-328-3p, mmu-miR-328-5p, mmu-miR-341-3p, mmu-miR-341-5p, mmu-miR-361-3p, mmu-miR-361-5p, mmu-miR-382-3p, mmu-miR-382-5p, mmu-miR-384-3p, mmu-miR-384-5p, mmu-miR-465a-3p, mmu-miR-465a-5p, mmu-miR-466g, mmu-miR-466h-3p, mmu-miR-466h-5p, mmu-miR-466l-3p, mmu-miR-466l-5p, mmu-miR-466n-3p,
mmu-miR-466n-5p, mmu-miR-468-3p, mmu-miR-468-5p, mmu-miR-485-3p, mmu-miR-485-5p, mmu-miR-489-3p, mmu-miR-489-5p, mmu-miR-496a-3p, mmu-miR-496a-5p, mmu-miR-500-3p, mmu-miR-500-5p, mmu-miR-6416-3p, mmu-miR-6416-5p, mmu-miR-653-3p, mmu-miR-653-5p, mmu-miR-668-3p, mmu-miR-668-5p, mmu-miR-669h-3p, mmu-miR-669h-5p, mmu-miR-669m-3p, mmu-miR-669m-5p, mmu-miR-669o-3p, mmu-miR-669o-5p, mmu-miR-675-3p, mmu-miR-675-5p,
mmu-miR-684, mmu-miR-692, mmu-miR-702-3p, mmu-miR-702-5p, mmu-miR-7a-1-3p, mmu-miR-7a-5p, mmu-miR-876-3p, mmu-miR-876-5p, Morrbid, Mrgprd, Mtmr10, Mtss1, Mvp, Myh14, Mylk, Myo1e, Myo7a, Naca, Nacc2, Ndel1, Ndrg2, Ndufa8, Neurog1, Ngf, Nmb,
Nol10, Nptx2, Nr0b2, Nr4a1, Nr4a2, Nrap, Nrg2, Obscn, Ocel1, Olfm2, Oxct2b, Pacsin3, Pagr1a, Pak6, Pcdh10, Pcdh15, Pcdhga4, Pcdhga9, Pcdhgb1, Pde4a, Pde6b, Phlda2, Phlpp1, Pi4kb, Pitx1,
Plec, Plekhf1, Plekhh3, Plp2, Pnlip, Pold4, Poldip3, Pou4f3, Ppl, Ppp1r18, Ppp1r9a, Ppp4r4, Praf2, Prdx5, Prkar2a, Prkd2, Prok2, Prss36, Prx, Psen2, Psmc2, Ptges3, Ptp4a1, Ptprr, Rab34,
Rab3d, Rab8b, Ralgds, Rara, Rarg, Rasgef1c, Rbp4, Rcan1, Rilp, Rin1, Ripk3, Rnf34, Rock2, Rragd, Rsph3b, Rtn4rl2, Runx2, S100a2, Sack1h, Samd12, Sash3, Satb1, Scamp1, Scarf1, Sdcbp2,
Sema3a, Sema5a, Sephs2, Sertad4b, Setd1a, Sftpc, Sgip1, Sgk1, Shc3, Shisal1, Sit1, Slc22a12, Slc24a2, Slc25a11, Slc25a3, Slc25a45, Slc35e4, Slc38a3, Slc41a1, Slc47a1, Slc4a1, Slc4a4, Slc50a1, Slc6a5, Smg5,
Snapc5, Snord16a, Sod1, Spaca4, Spata18, Sphk1, Sprr1a, Spta1, Spx, Sqstm1, Srr, Srxn1, Stat5b, Stk10, Stk40, Stkld1, Stmn2, Stmn4, Sv2b, Synpo, Taf10, Tapbp, Tbc1d30, Tbk1, Tcea2,
Tmem131l, Tmem151a, Tmem59l, Tmprss13, Tnfrsf8, Traf3, Trib1, Ttc22, Ttc39a, Tubb2a, Tubb3, Tubb6, Tubgcp2, Ubald1, Ubr3, Ucn2, Unk, Usp14, Usp19, Usp49, Usp53, Uts2, Vapa, Vasp, Vdr,
Vgf, Vgll3, Vim, Wdr1, Wdr13, Wdr20, Wdr73, Wnt10b, Wrnip1, Zbtb7b, Zbtb8os, Zcwpw1, Zdhhc8, Zfp174, Zfp36, Zhx3, Zmat5, Zswim6, Zswim7
